GO term: long-chain (3S)-3-hydroxyacyl-CoA dehydrogenase (NAD+) activity
Species: Macaca mulatta
Database: Gene Ontology annotations
Description: Catalysis of the reaction: a long-chain (3S)-3-hydroxy fatty acyl-CoA + NAD+ = a long-chain 3-oxo-fatty acyl-CoA + H+ + NADH. A long-chain fatty acid has an aliphatic tail containing 13 to 22 carbons.
Identifier: GO:0016509
Parent terms: is a (3S)-3-hydroxyacyl-CoA dehydrogenase (NAD+) activity
Aspect: molecular function
Evidence codes: IBA biological aspect of ancestor; IEA electronic annotation

Genes annotated directly (2):
- EHHADH (enoyl-CoA hydratase and 3-hydroxyacyl CoA dehydrogenase): enables, IEA
- HADHA (hydroxyacyl-CoA dehydrogenase trifunctional multienzyme complex subunit alpha): enables, IEA; IBA
